Organism: Candida albicans SC5314
Source: Gene Ontology annotations
Aspect: molecular function
Evidence codes: IEA electronic annotation

Genes annotated directly (1):
- RAD52 (recombinase): enables, IEA

GO term: DNA end binding
Binding to DNA ends exposed by the creation of double-strand breaks (DSBs).
Identifier: GO:0045027
Parent terms: is a DNA binding
